Compounds and their targets, DrugCentral
Organism: Leishmania infantum

nicotinamide: Putative silent information regulator 2 (SIR2RP1; pIC50 4.4; unclassified)
